Organism: Mus musculus
Source: miEAA, GO Annotations indirect mature

microRNAs (539):
mmu-let-7a-5p, mmu-let-7b-5p, mmu-let-7c-5p, mmu-let-7d-5p, mmu-let-7e-5p, mmu-let-7f-5p, mmu-let-7g-5p, mmu-let-7i-5p, mmu-miR-101a-3p, mmu-miR-101b-3p, mmu-miR-103-3p, mmu-miR-105, mmu-miR-106a-5p, mmu-miR-106b-5p, mmu-miR-107-3p, mmu-miR-10a-3p, mmu-miR-10a-5p, mmu-miR-10b-5p, mmu-miR-1187, mmu-miR-1190, mmu-miR-1191a, mmu-miR-1192, mmu-miR-1194, mmu-miR-1195, mmu-miR-1197-3p,
mmu-miR-1198-5p, mmu-miR-1199-5p, mmu-miR-122-5p, mmu-miR-1224-5p, mmu-miR-124-3p, mmu-miR-124-5p, mmu-miR-125a-5p, mmu-miR-125b-1-3p, mmu-miR-125b-2-3p, mmu-miR-125b-5p, mmu-miR-1264-3p, mmu-miR-126a-3p, mmu-miR-126a-5p, mmu-miR-128-3p, mmu-miR-129-1-3p, mmu-miR-129-2-3p, mmu-miR-129-5p, mmu-miR-130a-3p, mmu-miR-130b-3p, mmu-miR-132-3p, mmu-miR-133a-3p, mmu-miR-133a-5p, mmu-miR-133b-3p, mmu-miR-134-5p, mmu-miR-136-5p,
mmu-miR-137-3p, mmu-miR-138-5p, mmu-miR-139-3p, mmu-miR-139-5p, mmu-miR-140-3p, mmu-miR-140-5p, mmu-miR-141-3p, mmu-miR-142a-3p, mmu-miR-142a-5p, mmu-miR-143-3p, mmu-miR-144-3p, mmu-miR-145a-5p, mmu-miR-145b, mmu-miR-146a-3p, mmu-miR-146a-5p, mmu-miR-146b-5p, mmu-miR-148a-3p, mmu-miR-148b-3p, mmu-miR-149-5p, mmu-miR-150-5p, mmu-miR-151-5p, mmu-miR-152-3p, mmu-miR-153-3p, mmu-miR-154-3p, mmu-miR-154-5p,
mmu-miR-155-3p, mmu-miR-155-5p, mmu-miR-15a-5p, mmu-miR-15b-5p, mmu-miR-16-5p, mmu-miR-17-3p, mmu-miR-17-5p, mmu-miR-181a-5p, mmu-miR-181b-5p, mmu-miR-181c-3p, mmu-miR-181c-5p, mmu-miR-181d-5p, mmu-miR-182-5p, mmu-miR-183-5p, mmu-miR-1839-5p, mmu-miR-184-3p, mmu-miR-185-5p, mmu-miR-186-5p, mmu-miR-188-3p, mmu-miR-1894-5p, mmu-miR-1896, mmu-miR-1897-5p, mmu-miR-18a-5p, mmu-miR-18b-5p, mmu-miR-1901,
mmu-miR-1903, mmu-miR-1905, mmu-miR-1906, mmu-miR-1907, mmu-miR-190a-5p, mmu-miR-1912-3p, mmu-miR-1927, mmu-miR-1928, mmu-miR-1929-5p, mmu-miR-1931, mmu-miR-1933-3p, mmu-miR-1933-5p, mmu-miR-1936, mmu-miR-194-5p, mmu-miR-1941-3p, mmu-miR-1943-5p, mmu-miR-1946b, mmu-miR-1948-3p, mmu-miR-1952, mmu-miR-1953, mmu-miR-1954, mmu-miR-1955-3p, mmu-miR-1955-5p, mmu-miR-1958, mmu-miR-195a-5p,
mmu-miR-1960, mmu-miR-1961, mmu-miR-1962, mmu-miR-1964-5p, mmu-miR-1967, mmu-miR-1968-5p, mmu-miR-1969, mmu-miR-196a-5p, mmu-miR-1970, mmu-miR-1971, mmu-miR-1981-5p, mmu-miR-1983, mmu-miR-199a-3p, mmu-miR-199a-5p, mmu-miR-199b-3p, mmu-miR-19a-3p, mmu-miR-19b-3p, mmu-miR-1a-3p, mmu-miR-1b-5p, mmu-miR-200a-3p, mmu-miR-200b-3p, mmu-miR-200c-3p, mmu-miR-201-5p, mmu-miR-202-3p, mmu-miR-202-5p,
mmu-miR-203-3p, mmu-miR-203-5p, mmu-miR-204-5p, mmu-miR-205-5p, mmu-miR-206-3p, mmu-miR-208a-3p, mmu-miR-208a-5p, mmu-miR-208b-3p, mmu-miR-20a-5p, mmu-miR-20b-5p, mmu-miR-210-3p, mmu-miR-211-5p, mmu-miR-212-3p, mmu-miR-2139, mmu-miR-214-3p, mmu-miR-216a-5p, mmu-miR-216b-5p, mmu-miR-2183, mmu-miR-219a-5p, mmu-miR-21a-5p, mmu-miR-22-3p, mmu-miR-221-3p, mmu-miR-222-3p, mmu-miR-223-3p, mmu-miR-224-5p,
mmu-miR-23a-3p, mmu-miR-23b-3p, mmu-miR-23b-5p, mmu-miR-24-3p, mmu-miR-26a-5p, mmu-miR-26b-5p, mmu-miR-27a-3p, mmu-miR-27a-5p, mmu-miR-27b-3p, mmu-miR-2861, mmu-miR-290a-5p, mmu-miR-291a-3p, mmu-miR-291b-3p, mmu-miR-292a-5p, mmu-miR-294-3p, mmu-miR-294-5p, mmu-miR-295-3p, mmu-miR-295-5p, mmu-miR-296-3p, mmu-miR-296-5p, mmu-miR-297a-5p, mmu-miR-297b-3p, mmu-miR-297b-5p, mmu-miR-297c-5p, mmu-miR-298-5p,
mmu-miR-29a-3p, mmu-miR-29b-1-5p, mmu-miR-29b-2-5p, mmu-miR-29b-3p, mmu-miR-29c-3p, mmu-miR-300-3p, mmu-miR-301a-3p, mmu-miR-301b-3p, mmu-miR-302a-3p, mmu-miR-302b-3p, mmu-miR-302d-3p, mmu-miR-3057-3p, mmu-miR-3058-5p, mmu-miR-3059-5p, mmu-miR-3061-3p, mmu-miR-3061-5p, mmu-miR-3062-5p, mmu-miR-3064-3p, mmu-miR-3064-5p, mmu-miR-3065-5p, mmu-miR-3068-5p, mmu-miR-3070-2-3p, mmu-miR-3070-3p, mmu-miR-3071-5p, mmu-miR-3076-3p,
mmu-miR-3076-5p, mmu-miR-3080-3p, mmu-miR-3081-3p, mmu-miR-3082-3p, mmu-miR-3082-5p, mmu-miR-3083-5p, mmu-miR-3085-3p, mmu-miR-3086-3p, mmu-miR-3087-3p, mmu-miR-3088-3p, mmu-miR-3089-5p, mmu-miR-3090-3p, mmu-miR-3090-5p, mmu-miR-3092-3p, mmu-miR-3093-5p, mmu-miR-3095-3p, mmu-miR-3095-5p, mmu-miR-3097-3p, mmu-miR-3098-5p, mmu-miR-3099-3p, mmu-miR-30a-5p, mmu-miR-30b-5p, mmu-miR-30c-5p, mmu-miR-30d-5p, mmu-miR-30e-5p,
mmu-miR-31-5p, mmu-miR-3100-3p, mmu-miR-3100-5p, mmu-miR-3101-5p, mmu-miR-3102-3p, mmu-miR-3102-5p, mmu-miR-3104-5p, mmu-miR-3110-3p, mmu-miR-3110-5p, mmu-miR-3112-5p, mmu-miR-3113-5p, mmu-miR-320-3p, mmu-miR-322-5p, mmu-miR-323-3p, mmu-miR-323-5p, mmu-miR-324-3p, mmu-miR-324-5p, mmu-miR-326-3p, mmu-miR-327, mmu-miR-329-3p, mmu-miR-33-5p, mmu-miR-330-5p, mmu-miR-331-5p, mmu-miR-335-3p, mmu-miR-335-5p,
mmu-miR-337-3p, mmu-miR-338-3p, mmu-miR-338-5p, mmu-miR-339-5p, mmu-miR-340-5p, mmu-miR-342-3p, mmu-miR-342-5p, mmu-miR-343, mmu-miR-344-3p, mmu-miR-344b-3p, mmu-miR-344c-3p, mmu-miR-344d-3p, mmu-miR-344e-3p, mmu-miR-344f-3p, mmu-miR-344f-5p, mmu-miR-344g-3p, mmu-miR-346-3p, mmu-miR-346-5p, mmu-miR-3470a, mmu-miR-3470b, mmu-miR-3473a, mmu-miR-3473c, mmu-miR-3473d, mmu-miR-3475-3p, mmu-miR-34a-3p,
mmu-miR-34a-5p, mmu-miR-34b-3p, mmu-miR-34b-5p, mmu-miR-34c-5p, mmu-miR-350-3p, mmu-miR-351-5p, mmu-miR-3572-3p, mmu-miR-361-5p, mmu-miR-362-3p, mmu-miR-362-5p, mmu-miR-363-3p, mmu-miR-363-5p, mmu-miR-365-3p, mmu-miR-369-3p, mmu-miR-370-3p, mmu-miR-374b-5p, mmu-miR-375-3p, mmu-miR-376b-3p, mmu-miR-376c-3p, mmu-miR-377-3p, mmu-miR-378a-3p, mmu-miR-378b, mmu-miR-380-3p, mmu-miR-381-3p, mmu-miR-384-5p,
mmu-miR-3961, mmu-miR-3963, mmu-miR-3964, mmu-miR-3965, mmu-miR-3967, mmu-miR-3968, mmu-miR-3969, mmu-miR-3971, mmu-miR-409-3p, mmu-miR-410-3p, mmu-miR-410-5p, mmu-miR-412-3p, mmu-miR-421-3p, mmu-miR-425-5p, mmu-miR-431-5p, mmu-miR-433-3p, mmu-miR-434-3p, mmu-miR-448-3p, mmu-miR-449a-5p, mmu-miR-450b-3p, mmu-miR-450b-5p, mmu-miR-451a, mmu-miR-452-3p, mmu-miR-452-5p, mmu-miR-455-3p,
mmu-miR-465a-3p, mmu-miR-465a-5p, mmu-miR-465b-3p, mmu-miR-465b-5p, mmu-miR-465c-3p, mmu-miR-465c-5p, mmu-miR-466a-3p, mmu-miR-466a-5p, mmu-miR-466b-3p, mmu-miR-466b-5p, mmu-miR-466c-3p, mmu-miR-466c-5p, mmu-miR-466d-3p, mmu-miR-466d-5p, mmu-miR-466e-3p, mmu-miR-466e-5p, mmu-miR-466f, mmu-miR-466f-3p, mmu-miR-466g, mmu-miR-466h-3p, mmu-miR-466h-5p, mmu-miR-466i-3p, mmu-miR-466i-5p, mmu-miR-466j, mmu-miR-466k,
mmu-miR-466l-3p, mmu-miR-466l-5p, mmu-miR-466m-3p, mmu-miR-466m-5p, mmu-miR-466n-3p, mmu-miR-466n-5p, mmu-miR-466o-3p, mmu-miR-466o-5p, mmu-miR-466p-3p, mmu-miR-466p-5p, mmu-miR-466q, mmu-miR-467b-5p, mmu-miR-467c-5p, mmu-miR-467d-5p, mmu-miR-467e-5p, mmu-miR-467f, mmu-miR-467g, mmu-miR-467h, mmu-miR-468-3p, mmu-miR-470-5p, mmu-miR-484, mmu-miR-485-3p, mmu-miR-485-5p, mmu-miR-486a-5p, mmu-miR-490-3p,
mmu-miR-491-5p, mmu-miR-493-3p, mmu-miR-494-3p, mmu-miR-495-3p, mmu-miR-497a-5p, mmu-miR-497b, mmu-miR-499-5p, mmu-miR-501-5p, mmu-miR-503-5p, mmu-miR-504-5p, mmu-miR-509-5p, mmu-miR-5098, mmu-miR-5099, mmu-miR-5101, mmu-miR-5106, mmu-miR-5107-5p, mmu-miR-5108, mmu-miR-511-3p, mmu-miR-511-5p, mmu-miR-5110, mmu-miR-5113, mmu-miR-5114, mmu-miR-5121, mmu-miR-5123, mmu-miR-5125,
mmu-miR-5127, mmu-miR-5129-5p, mmu-miR-5132-5p, mmu-miR-5133, mmu-miR-5135, mmu-miR-532-3p, mmu-miR-532-5p, mmu-miR-539-3p, mmu-miR-540-3p, mmu-miR-541-5p, mmu-miR-542-3p, mmu-miR-543-3p, mmu-miR-544-3p, mmu-miR-544-5p, mmu-miR-546, mmu-miR-568, mmu-miR-582-5p, mmu-miR-590-3p, mmu-miR-590-5p, mmu-miR-592-5p, mmu-miR-599, mmu-miR-615-3p, mmu-miR-615-5p, mmu-miR-6418-3p, mmu-miR-653-5p,
mmu-miR-654-3p, mmu-miR-665-3p, mmu-miR-669a-3-3p, mmu-miR-669a-3p, mmu-miR-669b-5p, mmu-miR-669c-3p, mmu-miR-669d-5p, mmu-miR-669e-5p, mmu-miR-669f-3p, mmu-miR-669h-3p, mmu-miR-669i, mmu-miR-669j, mmu-miR-669k-3p, mmu-miR-669m-3p, mmu-miR-669m-5p, mmu-miR-669n, mmu-miR-669o-3p, mmu-miR-670-5p, mmu-miR-672-3p, mmu-miR-672-5p, mmu-miR-673-3p, mmu-miR-673-5p, mmu-miR-674-5p, mmu-miR-675-3p, mmu-miR-677-5p,
mmu-miR-679-3p, mmu-miR-679-5p, mmu-miR-680, mmu-miR-681, mmu-miR-682, mmu-miR-686, mmu-miR-687, mmu-miR-690, mmu-miR-6901-3p, mmu-miR-692, mmu-miR-693-3p, mmu-miR-693-5p, mmu-miR-6934-3p, mmu-miR-694, mmu-miR-6940-3p, mmu-miR-695, mmu-miR-696, mmu-miR-697, mmu-miR-698-3p, mmu-miR-6999-5p, mmu-miR-703, mmu-miR-7033-5p, mmu-miR-7054-5p, mmu-miR-706, mmu-miR-709,
mmu-miR-712-5p, mmu-miR-713, mmu-miR-717, mmu-miR-721, mmu-miR-7222-3p, mmu-miR-741-3p, mmu-miR-742-3p, mmu-miR-743a-3p, mmu-miR-743b-3p, mmu-miR-7578, mmu-miR-758-3p, mmu-miR-759, mmu-miR-760-3p, mmu-miR-760-5p, mmu-miR-762, mmu-miR-764-3p, mmu-miR-7685-5p, mmu-miR-7a-5p, mmu-miR-7b-5p, mmu-miR-802-5p, mmu-miR-804, mmu-miR-875-3p, mmu-miR-875-5p, mmu-miR-876-3p, mmu-miR-876-5p,
mmu-miR-877-5p, mmu-miR-879-5p, mmu-miR-882, mmu-miR-883a-3p, mmu-miR-883a-5p, mmu-miR-883b-3p, mmu-miR-883b-5p, mmu-miR-9-5p, mmu-miR-92a-3p, mmu-miR-93-5p, mmu-miR-96-3p, mmu-miR-96-5p, mmu-miR-98-5p, mmu-miR-99a-5p

microRNA set: positive regulation of DNA-templated transcription (GO:0045893)
